Organism: Mus musculus
Source: Alliance of Genome Resources disease annotations
Evidence codes: IEA electronic annotation; TAS traceable author statement

Associated genes (1):
- Tnnt2 (troponin T2, cardiac): implicated, TAS (Tnnt2<tm2.1Feah>) PMID:27936050; TAS (Tnnt2<tm2Mmto>) PMID:17556660 | implicated via orthology, IEA based on TNNT2 (Hsa)

Shown not to apply (1):
- Tnnt2 : not implicated, TAS (Tnnt2<tm1Mmto>) PMID:18671960

Disease: dilated cardiomyopathy 1D
A dilated cardiomyopathy that has material basis in mutation in the TNNT2 gene on chromosome 1q32.
Identifier: DOID:0110426
Synonyms: CMD1D
Parent terms: is a autosomal dominant disease; is a dilated cardiomyopathy
